Phenotype: Nasal congestion
Species: Homo sapiens
Database: Human Phenotype Ontology gene annotations
Description: Reduced ability to pass air through the nasal cavity often leading to mouth breathing.
Identifier: HP:0001742
Synonyms: Blockage of nose; Nasal blockage; Nasal obstruction; Obstruction of nose; Stuffy nose
Parent terms: is a Abnormality of the nose

Genes with this phenotype in their diseases (65):
- DNAAF2 (dynein axonemal assembly factor 2): Primary ciliary dyskinesia (ORPHA:244, frequent)
- RSPH1 (radial spoke head component 1): Primary ciliary dyskinesia (ORPHA:244, frequent)
- DBH (dopamine beta-hydroxylase): orthostatic hypotension 1 (OMIM:223360, 3/6)
- DNAAF1 (dynein axonemal assembly factor 1): Primary ciliary dyskinesia (ORPHA:244, frequent)
- SPEF2 (sperm flagellar and cilia associated 2): Primary ciliary dyskinesia (ORPHA:244, frequent)
- DRC1 (dynein regulatory complex subunit 1): Primary ciliary dyskinesia (ORPHA:244, frequent)
- CCDC40 (coiled-coil domain 40 molecular ruler complex subunit): Primary ciliary dyskinesia (ORPHA:244, frequent)
- DDC (dopa decarboxylase): Aromatic L-amino acid decarboxylase deficiency (ORPHA:35708, occasional); aromatic L-amino acid decarboxylase deficiency (OMIM:608643, 8/11)
- RPGR (retinitis pigmentosa GTPase regulator): Primary ciliary dyskinesia (ORPHA:244, frequent)
- ARSL (arylsulfatase L): Brachytelephalangic chondrodysplasia punctata (ORPHA:79345, occasional)
- DNAAF3 (dynein axonemal assembly factor 3): Primary ciliary dyskinesia (ORPHA:244, frequent)
- ODAD1 (outer dynein arm docking complex subunit 1): Primary ciliary dyskinesia (ORPHA:244, frequent)
- RSPH4A (radial spoke head component 4A): Primary ciliary dyskinesia (ORPHA:244, frequent)
- FGFR1 (fibroblast growth factor receptor 1): osteoglophonic dysplasia (OMIM:166250)
- TTC12 (tetratricopeptide repeat domain 12): Primary ciliary dyskinesia (ORPHA:244, frequent)
- ODAD4 (outer dynein arm docking complex subunit 4): Primary ciliary dyskinesia (ORPHA:244, frequent)
- ZMYND10 (zinc finger MYND-type containing 10): Primary ciliary dyskinesia (ORPHA:244, frequent)
- IKZF2 (IKAROS family zinc finger 2): ICHAD syndrome (OMIM:621234, 1/1)
- DNAL1 (dynein axonemal light chain 1): Primary ciliary dyskinesia (ORPHA:244, frequent)
- DNAAF6 (dynein axonemal assembly factor 6): Primary ciliary dyskinesia (ORPHA:244, frequent); ciliary dyskinesia, primary, 36, X-linked (OMIM:300991, 4/4)
- BRWD1 (bromodomain and WD repeat domain containing 1): Primary ciliary dyskinesia (ORPHA:244, frequent)
- CCNO (cyclin O): Primary ciliary dyskinesia (ORPHA:244, frequent)
- STK36 (serine/threonine kinase 36): Primary ciliary dyskinesia (ORPHA:244, frequent)
- DAW1 (dynein assembly factor with WD repeats 1): Primary ciliary dyskinesia (ORPHA:244, frequent)
- DNAH11 (dynein axonemal heavy chain 11): Primary ciliary dyskinesia (ORPHA:244, frequent)
- DNAAF19 (dynein axonemal assembly factor 19): Primary ciliary dyskinesia (ORPHA:244, frequent)
- DNAAF4 (dynein axonemal assembly factor 4): Primary ciliary dyskinesia (ORPHA:244, frequent)
- CFAP221 (cilia and flagella associated protein 221): Primary ciliary dyskinesia (ORPHA:244, frequent)
- DNAAF5 (dynein axonemal assembly factor 5): Primary ciliary dyskinesia (ORPHA:244, frequent)
- DRC2 (dynein regulatory complex subunit 2): Primary ciliary dyskinesia (ORPHA:244, frequent)
- RSPH3 (radial spoke head 3): Primary ciliary dyskinesia (ORPHA:244, frequent)
- CFAP300 (cilia and flagella associated protein 300): Primary ciliary dyskinesia (ORPHA:244, frequent)
- RSPH9 (radial spoke head component 9): Primary ciliary dyskinesia (ORPHA:244, frequent)
- NME5 (NME/NM23 family member 5): Primary ciliary dyskinesia (ORPHA:244, frequent)
- DNAH9 (dynein axonemal heavy chain 9): Primary ciliary dyskinesia (ORPHA:244, frequent)
- DNAI2 (dynein axonemal intermediate chain 2): Primary ciliary dyskinesia (ORPHA:244, frequent)
- HYDIN (HYDIN axonemal central pair apparatus protein): Primary ciliary dyskinesia (ORPHA:244, frequent)
- MCIDAS (multiciliate differentiation and DNA synthesis associated cell cycle protein): Primary ciliary dyskinesia (ORPHA:244, frequent)
- CPT2 (carnitine palmitoyltransferase 2): carnitine palmitoyl transferase II deficiency, neonatal form (OMIM:608836, 1/2)
- PIK3CG (phosphatidylinositol-4,5-bisphosphate 3-kinase catalytic subunit gamma): immunodeficiency 97 with autoinflammation (OMIM:619802, 1/1)
- CLXN (calaxin): Primary ciliary dyskinesia (ORPHA:244, frequent)
- DNAH5 (dynein axonemal heavy chain 5): Primary ciliary dyskinesia (ORPHA:244, frequent)
- DRC4 (dynein regulatory complex subunit 4): Primary ciliary dyskinesia (ORPHA:244, frequent)
- SPAG1 (sperm associated antigen 1): Primary ciliary dyskinesia (ORPHA:244, frequent)
- LRRC56 (leucine rich repeat containing 56): Primary ciliary dyskinesia (ORPHA:244, frequent)
- CFAP74 (cilia and flagella associated protein 74): Primary ciliary dyskinesia (ORPHA:244, frequent)
- GNAS (GNAS complex locus): McCune-Albright syndrome (ORPHA:562, occasional)
- FOXJ1 (forkhead box J1): Primary ciliary dyskinesia (ORPHA:244, frequent)
- ANKH (ANKH inorganic pyrophosphate transport regulator): craniometaphyseal dysplasia, autosomal dominant (OMIM:123000)
- GJA1 (gap junction protein alpha 1): craniometaphyseal dysplasia, autosomal recessive (OMIM:218400)
- ODAD2 (outer dynein arm docking complex subunit 2): Primary ciliary dyskinesia (ORPHA:244, frequent)
- CCDC39 (coiled-coil domain 39 molecular ruler complex subunit): Primary ciliary dyskinesia (ORPHA:244, frequent)
- DNAH7 (dynein axonemal heavy chain 7): Primary ciliary dyskinesia (ORPHA:244, frequent)
- DNAAF11 (dynein axonemal assembly factor 11): Primary ciliary dyskinesia (ORPHA:244, frequent)
- DNAJB13 (DnaJ heat shock protein family (Hsp40) member B13): Primary ciliary dyskinesia (ORPHA:244, frequent)
- NEK10 (NIMA related kinase 10): Primary ciliary dyskinesia (ORPHA:244, frequent)
- DNAH1 (dynein axonemal heavy chain 1): Primary ciliary dyskinesia (ORPHA:244, frequent)
- CFAP298 (cilia and flagella associated protein 298): Primary ciliary dyskinesia (ORPHA:244, frequent)
- ARL2BP (ARF like GTPase 2 binding protein): retinitis pigmentosa with or without situs inversus (OMIM:615434, 1/4)
- CARMIL2 (capping protein regulator and myosin 1 linker 2): severe combined immunodeficiency due to CARMIL2 deficiency (OMIM:618131, 3/4)
- NME8 (NME/NM23 family member 8): Primary ciliary dyskinesia (ORPHA:244, frequent)
- GAS2L2 (growth arrest specific 2 like 2): Primary ciliary dyskinesia (ORPHA:244, frequent)
- OFD1 (OFD1 centriole and centriolar satellite protein): Primary ciliary dyskinesia (ORPHA:244, frequent)
- DNAI1 (dynein axonemal intermediate chain 1): Primary ciliary dyskinesia (ORPHA:244, frequent)
- ODAD3 (outer dynein arm docking complex subunit 3): Primary ciliary dyskinesia (ORPHA:244, frequent); primary ciliary dyskinesia 30 (OMIM:616037)
